Organism: Homo sapiens
Source: PanglaoDB
Organ: Brain
Germ layer: Ectoderm

Canonical markers (2):
ISL1, MNX1

Other markers (11):
CHAT, EN1, EVX1, EVX2, FGF1, ISL2, LHX3, NGFR, NKX6-1, SIM1, VSX2

Cell type: Motor neurons
